# inducible

Organism: Homo sapiens
Source: Harmonizome dataset GeneRIF Biological Term Annotations
Set type: biological term
Association: gene-biological term associations from literature-supported statements describing functions of genes
Measurement: association by literature curation

Genes (345):
CXCL12, GBA2, SPIB, ANO1, IFNG, KDM1A, LGALS9, PGLYRP2, IFITM1, CR2, AHR, NR1I2, MAPK8, CA9, REG1A, MITF, NQO1, RHOA, XDH, NUAK2, DHRS4, PLA2G2A, CERS2, BST2, SREBF2,
FOXP3, DMD, KAT2B, STIL, ABCB1, PGF, TIMP3, MIR21, APP, MECOM, RETN, LAMP3, MUC1, ACOT11, NFKB1, CYP2B6, PRKCQ, IL23A, ABL1, SULT1E1, FOS, SMARCA4, MIR196A1, NFATC1, DOK2,
SMAD4, BRAF, IGF1, SSTR2, IL5, WNT2B, NFKB2, AGT, ACOD1, HNRNPLL, NR1H4, SULT1A3, WNT9B, DICER1, SERPINE1, MATN3, CTLA4, FGF21, CYP51A1, IL22, PRDM1, PSMB8, BTRC, AKT1, TP53,
FOXO3, MPRIP, ELK1, STAT3, TLR4, EPAS1, CPT1A, SOD2, ARNT, NTRK1, PTPRC, EGLN1, CARD11, ICOS, VCP, GDNF, KRT6A, EPO, PTPN22, FLNA, HTT, HBEGF, MPO, IGFBP5, HGFAC,
LDHA, MAPK14, IL4, NUCB2, FGF7, TNFSF10, SGK1, POU5F1, PIK3CA, GADD45G, IFNK, HOXB3, MMP2, NEWENTRY, MYCN, PPARA, IL9R, CASP8, GPX2, TNFRSF1B, SUMO1, NOX4, PFKFB3, SOCS1, HOXB1,
DDAH2, HOXB2, NPTX1, EGFR, BIRC3, CXCL10, AICDA, CD40LG, HOXB6, DEFB1, CCR7, TRA, NGF, GSTA4, ADAM9, PSMC5, CISH, SLC7A1, RELA, SIK1, SLC7A2, ZFAND2A, ALOX5AP, FH, CAMP,
ARG1, CRTC1, CTNNB1, SGK3, RUNX1, MYC, GSR, CIRBP, PSEN1, ITGB2, P4HA1, TERT, CD36, HGF, HMOX1, IDH2, PRLR, IL1B, IRF3, CXCL9, CCL5, ING4, TPM1, TFF3, JUN,
CIITA, CYGB, CASP1, HHEX, ARRDC3, CCL23, ADRM1, KLF6, ACTB, CHUK, SPHK1, VEGFA, EGR1, DDX3X, THEMIS2, MAGED1, ANXA5, TNFRSF25, XIST, IL24, CXADR, SLC1A3, ERAP1, TLR2, CPD,
ENG, TGFB1, TNFRSF13B, CD74, PDE3A, SELP, CLU, VDR, SMAD6, CASP3, ALB, APOE, CLDN2, HSP90AA1, DEFB4A, NFE2L2, HSPA4, DSG1, ETS1, MTSS1, HIF3A, ADAR, LPIN1, MMP12, EGLN2,
CRP, ZFP36, REN, PDZK1, ERRFI1, PPP2CA, SMAD3, TNFRSF1A, TNFSF4, DUSP1, GSK3B, GABRA1, DUSP10, SP3, MMP9, BIRC5, IL2, IL17A, SP1, THBS1, ERBB2, SMAD5, SLC38A3, STAT6, FOXO4,
PSMB9, IGF1R, HSPA5, SERPINA1, HIF1A, DRD1, KRAS, IDH1, IL10, CRHR2, COP1, IL27, ITCH, KLRC1, HLA-DRA, SPRY2, PLAUR, IRS2, IDO1, JUND, SERPINB2, HSF4, KDR, HYOU1, ITK,
NPPB, UCP2, NOS3, CDKN2A, CYP3A4, EPB41L3, MTOR, SLC1A2, CLIC4, NCF4, AGTR1, PTGS2, ATF2, CORT, CRADD, TXNIP, AFP, INS, RUNX3, HAVCR2, CREM, MAPK1, SMAD1, CSK, EDNRB,
CD274, TNFAIP3, ANXA2, EBI3, DDIT3, NR3C1, F7, DEFB103B, KLRD1, RAC1, NOS2, TNF, POLI, CFLAR, TFF1, PARP1, PPARG, PRKCD, MAP3K7, MIB1, RHOH, GADD45A, MYL9, CFTR, SGK2,
GCLC, BAG4, AGER, PTGS1, IKBKB, IL6R, CREB1, CDKN1B, KMT2A, MIR196A2, RBMX, MUC5AC, POU2F1, CDKN1A, TXN, NAA10, XBP1, MET, PDCD1, IL12A
